Organism: Homo sapiens
Source: Enrichr library ENCODE and ChEA Consensus TFs from ChIP-X
Set type: target genes near binding peaks of a transcription factor in ChIP experiments

Genes (2184):
JUND, AMFR, CCDC92, WBP4, DDX39A, SQSTM1, SYNJ2, PATL1, EPOR, SSBP4, CDK17, LOC286190, SRPK2, CABP1, CDC5L, DHRS3, TICAM2, EZR, PLEC, SLC29A4, ATXN7L3, GGT7, NPHP3-AS1, HAUS8, FAM221B,
ACER2, YARS1, MAD2L1BP, PDHB, ANP32E, CILK1, MACIR, ERBB3, PEAK1, TMEM278, PGAP6, APOE, TBKBP1, PRMT1, MIR1915, LSM7, ATP5PD, RETREG2, CHMP6, PXT1, ATXN2L, POC1B-GALNT4, FNDC3A, HGFAC, MSANTD3,
ATP2A2, CCDC57, SLC25A23, LOC100507557, LRRC8D, JADE2, PHF19, KIAA0232, ISYNA1, SIN3A, SACK1H, UTP4, REPS1, NOTUM, GMEB2, NDUFS7, FBXO7, SLC38A2, FOSL1, DCLRE1A, MAK16, CACFD1, ELOVL6, CDKN2D, ID1,
DNAJC22, SCAF8, GINS1, ZNF786, RLIG1, SKIDA1, SNX33, HACE1, PROS1, PPP1R14B, RRM2, DBNDD1, GTF2E2, CBX3, MZT2A, NECTIN2, MAPRE1, PIGN, FBXO48, ELAPOR2, CAPZA2, PHF10, CCDC148, STARD3NL, GGA1,
PITPNC1, ANKRD54, SMARCD1, MAN1A1, SPSB2, LMNTD2, DLG5, POLR2L, STXBP5, EFCAB13, FGFR3, MSRB1, RBL1, ENO1-AS1, PLPPR3, HMBOX1, TYMSOS, ZNF280D, PLD2, RAB3D, HRH3, ADAMTS7, TUT4, MORF4L1, CUX1,
MRPL41, COL27A1, ZFYVE9, WDTC1, TMEM8B, METTL26, STAG1, ARNT, ADRM1, IGF1R, CDC42BPA, PSCA, MCFD2, NCK2, TRIT1, KLF16, ADD1, RILPL1, CDC42EP4, KATNB1, PKP2, RAB1A, RNF2, RELT, MCL1,
ANKRD28, CDK6, UBE2Q2, SNX17, DTL, UFL1, INO80D, YPEL5, CAHM, PBX2, AP5Z1, TCF12, EMP2, LHFPL2, PABPC4, HDAC6, TMEM64, PCGF3, FBXO24, FNDC4, OSBPL7, SPRY4, PRDM15, CCNE2, MPG,
PTBP3, SNORD12C, DCP1B, ACADM, MAP1LC3B, LONRF1, CACNB1, SNORD75, AK3, ZNF524, ALDH5A1, PRSS27, MYO6, UNG, MARCKSL1, ITPA, REL, NUDT3, CHPT1, POLR2H, SRR, CDC42EP1, SLC35G6, MDK, TSPAN4,
SMARCA4, PAK4, ZNF639, TESC, HSD17B14, STX16-NPEPL1, SLC35B2, SRCIN1, DAZAP1, STAMBP, KLHL23, MARK4, OSGIN1, LRRC37A3, UNC13A, MTHFR, EPB41L5, CTXN1, CCAR2, GCKR, GMIP, NOC2L, ETNK2, USP8, AP1B1,
AAK1, IDUA, PHF2, SYNCRIP, POU6F1, ZCWPW1, APOC1, CSNK2A1, CPOX, JRK, MIR22, SLC11A2, FBXO28, SNTA1, CEP72, PIEZO1, GUSB, TSC1, NEAT1, ING1, YPEL3, MRGBP, MYL6B, ELP5, DCAF10,
STARD3, KLHL21, SLC39A13, NAA40, IQGAP2, NUP210, LRWD1, NCKAP1, DDX3X, LRP6, INTS6, ACTL6A, SPRED1, GPS1, SMIM7, DNAJC28, ZCCHC3, HNRNPA0, ZNHIT1, DEPTOR, RNF214, ALDH2, LOC100134368, DUS1L, PHACTR4,
INTS9, NDUFAF4, ITPK1, STKLD1, IGF2BP3, PICALM, KBTBD2, POLD4, CEBPB, DENND4A, EPN2, PCBD2, ZNF710, QTMAN, BMP2K, SHB, PDGFB, VASP, ZNF517, C12orf57, LGALS1, MIR4258, RIPK2, CSKMT, MRPS34,
SMPD4, SEMA4B, NCOR2, LMBRD1, HOMER3, ZNF391, TUBB2A, WBP2, LUC7L, RCOR3, MADCAM1, MOV10, RBM33, TDG, GALE, STX7, TBPL1, LASP1, ZNF436-AS1, GADD45A, ETS2, PRKCI, NLN, GPR160, SLX4IP,
CTSA, RNF31, AKAP5, MCM3AP-AS1, IGF2BP1, ATP11A, PLA2G15, TAOK2, RUSF1, WIZ, GINM1, PHF13, SMARCC2, LRCH4, RBM4B, CHMP2B, SNRPE, ZNF787, MIR3684, BAIAP2L1, ELK3, LAMB1, UBR5, FBXL15, MIR4710,
ZC3H4, USB1, MAP1B, ATXN7L1, RRAS, CATSPER2P1, PHIP, RNF215, ADAMTSL5, CXXC1, MIR3939, NR6A1, PPP2R1A, ZFYVE16, AK4, SPRY2, TBX6, STMN3, SPRED2, CDH24, TMEM205, TOP1, ZNF503-AS1, DRAM2, MIER3,
EML3, KLHL17, GPSM2, TGM2, NFKBIE, ZMIZ1, KMT2C, CLCN6, DNAJC14, CDC42, CERS2, AXDND1, THRA, SPSB1, CDC42BPG, APLP2, GEMIN4, RUFY2, ACHE, PLEKHH3, C1orf52, ARID1B, ZBTB1, NMRAL1, UBE2V2,
AJUBA, TOPBP1, STAU2, PTPN4, DUSP1, LRP1, MBOAT7, CAPN7, FADS1, EEA1, NFE2L2, BMI1, C3orf18, RELCH, ZSWIM6, POLR3E, DNAAF2, RANGRF, SERTAD2, ZBTB42, SNX4, SNX3, MOB3A, HEXA, DOT1L,
SYF2, GGACT, TMEM63B, SHC1, AP3S1, IGF2BP2, AASDHPPT, TCF3, FLYWCH1, TSEN54, EXOC7, APEH, TCIRG1, KDELR1, MIR3661, TMEM63A, ITPKC, KCTD20, LCN10, GATD1, LMNB2, TMEM74B, CIB2, IER2, HPCAL1,
DNMT3B, TMEM263, TFAP4, CPSF7, FKBP8, ICAM1, HSP90B1, VCF1, DPY19L4, MIR4664, BIRC6, NCOA3, SLC25A6, DLX2, TUBA1B, NHSL3, GDF15, RAB3A, ZBTB45, LOC728730, NAP1L1, COL6A4P1, CFLAR, PIGH, SDHA,
D2HGDH, CEBPD, QNG1, ABHD8, NEURL4, FRS3, CYBA, DNAH14, CNN2, ANKRD11, FNBP1, MIDN, NYAP1, HCRTR1, ACTG1, PROCA1, CCDC127, TIMCC, MZT2B, SLC9D1, MRPL58, AFF4, FOXO3, RPS8, LACTB,
TUBA4B, ARFGAP2, SNX11, NAA16, ZBTB7A, TBC1D14, ZFAS1, CLU, LOC100507634, DNMT3A, DLEU2, CRABP2, TBC1D10B, TRAF3IP2-AS1, ANP32A, PRICKLE4, SMAD6, MTHFD1L, EIF5, CNPPD1, MIR4492, RAB11FIP1, MAZ, BZW2, TMSB10,
ANKMY2, ARHGAP45, CDKN2AIP, RREB1, HMOX2, UTS2B, MIR1470, CHST14, ZBTB37, SRRM3, CHTF8, FXR1, TSGA10, CBS, PIM3, FBXL2, ATP5F1D, CAPZB, TMEM221, CDCA2, TRIM46, COA8, TMEM245, MIER2, ARHGEF18,
MND1, PPP1R35, MDM2, FZD5, DNAJC7, SLC4A2, ASB1, SREBF2, KPNA1, BICRA, MAVS, MICALL1, TNRC18, BAD, SDC1, LIMS1, EIF4E2, BBS12, GPR3, CSNK1G2, NSL1, IER3, MIR132, CCDC102A, EIF4ENIF1,
TYMS, TMC8, MIR4638, TNNI2, LINC02897, ARPC4, COMTD1, CCDC106, FER, ABTB1, ZNF276, SIK2, SLC2A4, WWC2, KRTCAP2, MIR1915HG, RAB11FIP3, DENND3, E2F5, KCTD18, CASTOR1, UPF3A, CANT1, METTL5, TST,
WIPI2, DNMBP, DCUN1D2, MIR4784, IL10RB, ACTR1B, S100PBP, USP24, WFIKKN1, AKT1S1, PTMS, PIM1, UBE2I, TMEFF1, TMEM177, PPL, SMIM8, DNAJC4, AIRIM, ZNF346, TM7SF3, GLI4, CEPT1, CFAP410, PJA2,
SKIL, KISS1R, MIR1908, APP, SUSD3, SNX21, MARCHF6, SCN9A, KHK, TSC22D4, TEAD3, ACIN1, TTPAL, SHARPIN, GPRIN1, ELOVL2, AHDC1, CTTN, TRIM8, RABAC1, NME6, LIPT1, CCNJ, ZYX, KIF13B,
XPR1, WWP2, TMEM170B, ASL, TRAM1, RHOT2, NADK2, PNMT, HIVEP1, TWSG1, MAP3K1, KIF14, ATXN2, ILF3, ANAPC11, CORO1B, SFT2D1, ANAPC2, TNFRSF13C, VEGFA, FAM234B, PRKRA, RERE, SCRN2, HNRNPL,
PGPEP1, CDK5, FAM20B, CLASP1, TUBB2B, C19orf12, ACBD3, ALG11, AGO2, MMD, NABP1, MAML3, KIF27, CLIC4, FAM171A2, NUDT17, PAICS, TK2, AVL9, LOC728743, KIFC2, SLC25A22, KCNJ4, LOC440028, BCL7B,
AFTPH, PJVK, FIMP1, CLN3, TCF7, IDH2, CDC50A, PEAK3, ZFP36L2, AP4E1, PPP4R1, MKKS, FAM8A1, RBBP7, RAD51L3-RFFL, JMJD4, DOCK6, EXT1, TAB2, CPNE5, WAPL, TXNDC12, HOMER1, VPS72, SEC22C,
MAFG, SMPD2, RAD17, ATXN7L2, MLXIPL, CHD2, BLTP3A, SPIN1, PTK7, FANCC, TGIF2, NDRG1, SDCCAG8, TGIF2-RAB5IF, CARD10, PTDSS2, NPPC, GTF2E1, GALNT4, NFKBID, FKBP2, BCAM, PTK6, SHPRH, ZC3H7B,
WDR26, RAB11FIP5, HUS1, HTT-AS, SLC43A2, DDAH1, CAMSAP2, SRPK1, TRIM41, MRPS26, CBX4, PPP2R2A, MARCHF8, MAGEF1, TMEM256, POLG, SOCS1, BCL2L1, DRG1, ZFP90, MIR4530, CCDC82, TMEM50B, AGK, WDR43,
DUSP14, NCAPH, AGRN, FXYD3, ZNF670, REEP6, PARD3, ZNF782, ZNF76, STRA13, TMEM44, ILK, TXNDC5, SLC25A37, BAIAP2, TSPAN31, ZNF747, TM9SF3, ERBIN, ING2, ATP7B, CUL3, SIAH2, ST3GAL5, MAP7D1,
AHNAK, FIZ1, ITPKA, KDM5B, REPIN1, RAB1B, ZNF582, CFAP97D1, MIR658, VPS37D, PTBP2, TTC41P, THUMPD2, ZFP91-CNTF, SLC16A1, ZFAND6, WASF2, CCDC42, PWP2, HELZ, LAMTOR2, SOCS5, SNRNP48, MRPS33, NFAT5,
TMEM121B, MIR330, PRPF40B, PFN1, BMPR2, ADK, HEBP2, NCOA6, FUOM, SCPEP1, MAFG-AS1, EIF2B4, COG2, NDUFS1, MSH6, LOC730101, SPATS2, ERCC2, SNORD74, B4GALT5, DRC8, PPP3R1, SHFL, WDR41, ECI1,
TMEM94, ZNF768, SLC30A10, FGF19, TMEM256-PLSCR3, DZIP3, HDAC2, ARHGEF40, LINGO1, SLC43A1, GNB2, ATXN10, APLF, METAP1, RNF213, DTNBP1, SLC19A1, RTKN, CHCHD10, STX16, MRAS, CUL1, AKT2, DUSP8, ZFP1,
RBM27, KPNA5, CEP43, ACTR3C, CSRNP1, RCBTB2, ARPC4-TTLL3, MIB2, ARRB1, TMEM123, OVCA2, RDX, PHYKPL, SMYD3, ZNF623, CCDC43, CPSF3, ZNF251, DARS1, LOC100630918, NFATC4, ZNF322, ZBTB24, ZFP69, CENPM,
GPR108, LINC01547, NHEJ1, ZNF655, SHLD2, CDC42SE1, DDX6, CDC42EP2, EPB41L2, NPHP3, PSMD6, MYL6, MAP3K8, VAV2, DIP2B, RIPOR3, MRPL28, TIGD1, DIPK1B, MIR4795, TRAF4, FABP5P3, ALDH1B1, SMG6, HACD1,
PRPF6, PTOV1, TNKS2, STK11, CBX2, CLTC, CSPP1, DBP, AGTRAP, PTPN11, ARHGEF25, MIXL1, HYCC1, YWHAG, NCOA2, PTPRS, TRIP10, FLYWCH2, PDE8A, CCPG1, RNF216, DSN1, KMT5B, HCFC1R1, HYAL2,
ZFP64, CTSB, DCAF6, IKBIP, TEDC1, FNBP1L, RFX1, TBCC, RASA2, RPS6KA4, SF3A2, ADPGK, ARAP1, RAVER2, PYCR1, AGPAT5, TMEM143, NT5C, SENP6, MAP1S, WDR18, CDC42SE2, GADD45B, TMEM41B, SLC25A15,
PHF1, SPOP, BCL9L, CISD3, SIVA1, KEAP1, TMEM170A, SOCS7, C1orf35, SLC1A4, CTF1, CEP41, MIR301B, TTC7A, SH3KBP1, XPOT, NHSL1-AS1, VPS9D1, DLX3, NFYA, SMOX, FBXO9, VOPP1, REST, RCOR2,
CHD6, E2F3, LEPROTL1, FBXL19, TMEM179B, KLF3, POC1B, HPS1, SBNO2, SIX4, MRPL12, SOS1, LRSAM1, OTX1, FNDC5, ACVR2B, LYST, SGSM3, CTDNEP1, NEXN, MTDH, WDR48, MLLT10, LOC100132215, SAMD10,
ACTB, SKI, ABHD3, EPHB4, FBXO5, CYP4V2, RANBP9, RHBDF1, ROCK2, CCNI, UNC13D, GATAD2A, LRRCC1, DBIL5P, BLOC1S5, ZNF425, POGLUT3, MIR148A, LOC150776, PTGR2, TUBB4B, FDX1, PCBP4, HPS6, KLF10,
CAPNS1, ZNF180, MATCAP2, UBE2Q1, FAM131A, TBC1D2B, SPMIP4, TSLIG3C, NME3, INHA, NPTXR, ZBTB40, MGAT4B, ZHX1-C8orf76, CARMIL2, PRNP, SINHCAF, SLC38A10, DNAAF1, ZGPAT, TMEM147, TUBA4A, SMAD5, UBE2E1, RAB24,
SDHAF2, SLC35D1, HSP90AB1, PPIF, CD63, SLC44A2, STX10, CPNE2, GNB1, HES1, LCA5, FLNB, XPO6, ANXA4, TBC1D24, MEX3A, TMEM181, FBXL12, FBLIM1, KCNJ11, NNT, SLC25A40, MYADM, DPY19L3, STAT5B,
NME2, ZNF579, GALK1, RNF44, NHLRC2, CARHSP1, TCAIM, TNFAIP1, CCND3, ENKD1, RPL12, LINC01011, KIAA0513, ADM, WSB2, GRK5, NPR1, TBXAS1, NAT14, CUL9, SLC25A10, TRIM24, HNRNPR, SURF4, UBTD2,
PPP3CB, FGFR4, FTH1, SNORD46, BTF3L4, FCGRT, MIR3178, NAPB, TMEM242, METTL21A, DENND1B, SUN1, PDP2, TRPM4, GPX4, NKIRAS2, DRAM1, INSIG2, POP7, NAB1, WWC2-AS2, GSTA4, SLC27A1, ROM1, CLASP2,
SLC66A2, CEBPA, TMEM200B, GLUL, TRPT1, PPARA, KANSL1L, TRIP13, DNAJC1, SMC3, ZNF500, TONSL, CSAD, TMEM52, GOPC, MTX1, PYM1, GPN3, MCRIP2, PNPLA7, AZIN1, HES4, NRDE2, PHPT1, DYNLL1,
USF2, MIR3193, BLOC1S5-TXNDC5, CRAT, MTFR1, CROT, CAMTA2, CORO2A, ELK4, AP3B1, ZBTB7B, OXLD1, INTS7, CMTM3, PLCB3, DNAAF9, CERCAM, CCSAP, BRAF, OPRL1, MERTK, MOB1B, SPATA2L, APAF1, ZBTB34,
MTSS2, GTF2F1, YES1, CEP112, ARHGEF16, SERAC1, ACVR1B, PRR29, VPS45, VPS28, HTT, NAGLU, TPRN, GABPB1, RNF39, DENND6A, MYO9B, PCM1, ZNF34, OAZ1, QKI, EPS15L1, NEMP2, GSTK1, SETDB1,
FADS3, SMIM13, SCAI, SMURF1, SETD2, ZDHHC14, ZNF791, ENO3, PCID2, OCEL1, DIP2A, COIL, ZNF398, HEXA-AS1, TAF9, USP49, EZH2, TENT5C, WDR59, TSEN34, DDA1, NKTR, JUP, STRN, THOC6,
TBL1X, DFFA, F2R, ZSCAN29, SOD2, MOCOS, YWHAE, SFT2D2, ANKRD13D, ZBED1, ITCH, RABGGTA, GRIN3B, SLC30A1, NUCB2, UCKL1, BAG5, AXIN2, PURA, RHOG, SELENOW, PDIA3, ARID5A, ADCY6, ZDHHC24,
TATDN3, PCSK7, ZNF670-ZNF695, MISO1, RAI14, ARHGAP21, SNUPN, FBXO31, NPPB, LSM5, ARMC7, GABPB1-IT1, CETN4P, POLE, TP53INP2, FBRSL1, MOB1A, ZNF16, FASN, ETV4, SYNGR2, CNOT12, SERPINB9, SIX5, GABRD,
MAT2A, ANKRD52, PLEKHA8P1, SOAT1, SLC2A4RG, ANP32B, ASPSCR1, VASN, NEURL2, NEIL2, ANKRD13B, HNRNPH3, SNX30, CCNC, IFT20, AUP1, MIR4434, RNF216P1, TM9SF1, PAIP1, CAB39, OBSL1, CRACR2B, RTN4, MTRR,
KAZALD1, SNX9, FLT3LG, SEPTIN8, MIR4692, HOOK2, ANXA11, RIPOR1, ANO6, ZNF672, SLC25A4, MAFA, USP10, EGR1, ERO1A, TMEM198B, MIR153-1, TP53TG1, ARF3, CCDC71, CD300LG, BRD9, MIIP, RUSC2, TNFRSF12A,
SMYD2, SUSD1, SIK1, BANP, SNORA57, ADI1, YTHDF2, ART5, FLVCR1-DT, EEF1AKMT2, SLC29A2, SIRT5, SCRT1, EPS8L2, NRSN2, PELI1, PRXL2B, ZFPM1, FKRP, CKAP2, ZCCHC7, WDR37, HELZ2, SESN1, MSI2,
ZNF250, FNIP1, ZSCAN25, PABPC1L, IGFBP6, COMMD5, EME2, PDCD4, TUBA1C, ZNRF1, CTDSPL, DCUN1D4, STK25, KRABD3, WIPF2, DSTN, MRPL23, CCNG2, BAHD1, SMG7, CHST12, ZNF319, ANLN, MICALL2, UBE2D1,
TBL1XR1, FASTKD3, EPOP, TUBB3, BMPR1A, SACK1G, YAF2, MIMS1, REV1, CNKSR3, KBTBD3, SPPL2B, DYNLRB1, CHPF, MFSD12, METTL14, BRD10, NME4, ASB6, PRKAA1, RGS9, ST6GAL1, CEP170, CLSTN1, PSMA4,
FAM76B, RAI1, C1orf220, RPS21, SLC27A4, SBF2, TBC1D22B, KLHDC8B, CPNE1, SNX18, SGTB, MYO7A, MAP4K3, PTPRJ, PSAP, UBXN4, BHLHE40, HMGA1, PLEKHG2, NRBP1, IFNGR2, ULK1, MKNK2, NDUFS8, TIPE1,
STAT6, ABCB10, TMEM217, TAOK3, NOTCH3, NUTF2, CERS6, ZNF767P, SNAI3, ANKRD10, DHRSX, KLC2, PLEKHJ1, MBD2, FUBP3, DLG1, PBLD, RAP2B, ARID3A, P4HA2, ZNF629, SNAI1, LPIN2, SLC22A23, MTFR1L,
RABL3, PRDM10-DT, JUNB, USP32, WWOX, CCDC159, SLC5A3, PLEKHA5, IRS1, JRKL, ALKBH4, SCAMP2, RCOR1, BRWD1-AS1, TPGS1, SUPT3H, TMEM37, TMEM134, PTPN9, SUGP2, PPRC1, GAS5, PLCD3, PAQR4, GTF2IRD1,
EXOC6B, GSE1, SH2B1, VEGFB, EPHA2, PLEKHM2, C14orf93, TMUB1, INTS1, PIDD1, C1orf159, MIR1181, MANEA, HMGCL, TEAD2, PLIN3, KMT2E, PXMP2, MUS81, MIR3191, RXYLT1, SMIM15, C7orf25, SLC29A1, CBLL1,
R3HCC1, HES6, PCSK4, CYTH1, CYP51A1, RAB5A, ISOC2, ZNF490, CARM1, ZDHHC17, DVL1, ENTPD8, JAK1, SSBP3, KCTD9, TOR4A, VWA1, PPP1CC, EIF4EBP1, RPS19BP1, LOC374443, MIR3189, PKN3, AMZ2, TMEM141,
KATNAL1, SYT8, TAF8, ZBTB41, TFEB, ELOA, QSOX2, LDLR, PGLS, FBXL19-AS1, MYO15B, PLCG1, CASC2, ATP5ME, ERCC3, MAD1L1, CHD7, DDAH2, CARINH, TAF1B, LOC389247, LCORL, LBX2, FAM3C, RGMB,
MTG2, DUSP3, IPO8, ELMO2, CD2AP, FBXO42, MSL1, HMGB1, CASD1, LOC100506469, SLC35G2, PYGO2, SOX12, NOL9, RRM1, RASL11A, ANKRD6, CPSF1, ST3GAL2, SHC2, YWHAQ, LAMA5, TOPORS, ANKRD50, VCL,
ING5, PRELID1, VEZF1, HDAC4, CHMP1A, SAMD13, MIR210, REEP5, ZNF584, PALM, BMP1, EHBP1L1, SH2B3, KAT2B, RBM12, TCEA1, MMP15, UBE2R2, MPST, UBE2N, ZNF25, RAB10, RABGAP1L, HAPSTR1, PIAS4,
NT5DC2, SPAG7, CIP2A, GTPBP2, FANCA, NICOL1, SLC12A4, ATG10, THBS3, YEATS2, PCNX1, TEX22, MIR4792, FUT2BP, BAZ1A, HECTD1, LTV1, MIR130B, STX3, MARCKS, SEMA4C, ADISSP, NTAN1, RAB11A, SECISBP2L,
PPIL6, NPM3, SETD1B, MEPCE, CDC37, RNF126, FOXN2, STUB1, REX1BD, PCGF2, CEP57L1, SUPT20H, MPC2, FCHSD2, UIMC1, MBTD1, MRPS6, ZNF746, CUL4A, EPM2A, SGMS1, ETV5, MIR3652, ZNF706, SNX27,
AP3M1, ATP6V0A1, ACTN3, CTDSP2, SRD5A3, MLLT6, DNMT1, KRABD5, LDAH, HTRA2, ZFP36L1, NCOA5, CTNNB1, LMAN2L, TESK1, GOLGA7B, SMAGP, TUBGCP4, BLVRA, RRBP1, CCDC61, SPATA33, SNAP47, TMEM60, MIR210HG,
ISCA2, BACC1, NBEAL1, DBF4, DYNLT1, PKN1, TMEM219, RGS19, SAMD4B, C16orf86, TEX10, FBXO17, BCL3, USP4, SMG7-AS1, CLCN2, NABP2, CEMP1, ATXN1, ZKSCAN2, STIM2, MRPL55, PDLIM7, RMRP, GSTO1,
LKAAEAR1, HNRNPM, LOC100506804, PLEKHB2, PHLDB3, PIGZ, SP3, SPPL3, VPS37C, HEATR5A, RIF1, RHOC, JARID2, CUL7, ZFAND3, UHRF1, MYLIP, BNIP2, ZNF318, TENT4A, ZNF436, ZSCAN2, SCARF2, SOX18, SH3BP1,
SH3BGRL2, PPP1CA, ARMC8, MTRES1, RCAN2, ASGR1, MELTF, RAB23, MIR4665, SNORD76, ZKSCAN8, PTMA, ZNF638, DCP2, ZSWIM4, IZUMO4, EEF1A1, CASKIN2, NEDD4L, TBC1D16, RASSF7, CAMK2N1, MARCHF7, PWWP2B, CDCA8,
CCDC40, WDR81, CSTB, ESPL1, FBXW5, LNPEP, MAF1, FBXW8, PPP1R26, ERF, SLC25A45, RFNG, SLC22A4, SNORD1C, TGFBR1, CELSR3, FOXA1, ECPAS, OARD1, NDRG2, TNK1, SPRYD3, DHCR7, FKBP1B, CTDSP1,
SPHK1, KLHDC1, REV3L, FAM117A, NUCKS1, COCH, MYDGF, ZNF554, SLC26A11, NLE1, SH3BP2, MAK, CEP250, TMEM38A, CRELD1, NBEAL2, UBE2E3, MIR3649, TMC7, FNDC8, ARK2N, LOC100289495, PELP1, LOC145783, MVD,
SRXN1, LOC113230, HIPK2, RBPJ, CTDP1, USP12, C8G, EIF3I, LRCH3, LOC400927, ATP1B1, RALGPS2, MC1R, VANGL1, RECK, TMEM198, CREB1, MTMR2, PSMA1, ETV3, CCSER2, PLOD3, RAP1GAP, C1GALT1, PRKCE,
MLLT11, KCTD15, ADNP, XYLT2, BAG3, FCSK, HIPK3, CBX8, MIR193B, HDAC11, LSS, PCGF1, SH3GLB1, B4GALNT4, GLUD1, PPP1R9B, COX20, EXD3, PDE3B, HTR7, INPP5F, CCDC107, PHTF2, RNMT, PIGC,
RAD51D, GTF2A1, CENPT, C8orf82, MPC1, ESRRA, ESYT2, NUDT22, ZNF282, INPP5A, PKP4, S100A1, MYH10, PNKP, PRMT2IP, TBC1D17, MYC, RAB11FIP2, PCIF1, GLI1, ARHGEF2, PHF21A, INPP4A, DCAF5, GARRE1,
PATZ1, CD151, SEC23A, TRPC4AP, CDC34, NEIL1, SERTAD1, PPP2CB, PNISR, FBXO3, MRPS2, ACBD4, ZNFX1, DENND6B, DUSP22, DBN1, CALR, ENSA, UTP18, NPC2, ITPR2, MMAA, TMEM234, ZNF555, DCTN6,
CKS1B, VAPB, MTNAP1, PIERCE1, ACTN1, CHST10, ADPRM, KAT6B, TMEM25, HEMK1, C1orf198, RAB26, TSKU, PPP2CA, AFAP1, KCTD13, UGP2, MAPK12, ADNP2, UNKL, FHOD1, SEMA3B, KMT2D, RPS6KA1, MIR1538,
CXXC5, HMG20A, GCH1, TCEAL1, HDAC10, ADAMTSL4, SRF, SYNGR4, SCO1, CDK3, FTL, GNPDA2, TIMM13, STRN4, VAT1, CIAO1, MIEN1, ABT1, RELA, SNHG6, ZNF512B, SRSF9, LOC344967, GDPD1, UCK1,
STX17, MARCHF9, PAXIP1, NDUFA10, MIR3188, UBXN2A, UBQLN4, TRIM47, GABARAPL2, WAC, TAGLN, ARHGEF12, GAA, EFNA2, EEF1B2, TET1, RMND5B, DCTN1, SSNA1, B3GNT2, C6orf120, SFXN5, RRP8, TADA3, LRRC61,
NPHP3-ACAD11, PIAS3, OGFR, CCDC137, CCDC85C, IDH1, FOXP1, DHX36, BRWD1, HSDL1, ODC1, ZC3H6, OAF, HSPB1, PLEKHA2, SVIL, UVSSA, CKAP2L, IMMP2L, FPGS, KIF1B, LRP10, MIR3190, MAPK9, SIAH1,
ORAI3, MRPL39, ASXL1, PROSER2, NCKAP5L, CDC42EP3, GPAT4, CKB, PSMG3, CHKA, TRRAP, TMEM9, WDR27, TICAM1, TAS1R1, GRINA, PUS1, FLVCR1, LMNB1, ZHX1, HNRNPD, ITGB1BP1, CACNB3, MIR126, SMARCD2,
TMEM250, MYPOP, RHOF, ZNF740, CEP57, ATXN1L, REXO4, FBXO4, KCTD2, ZNF101, TMEM120A, ATG12, CDK2AP1, HNRNPA2B1, ARFRP1, TRIB1, FAM216A, ENO1, MYNN, RDH14, PTPA, BAMBI, MRPL14, ARMC6, TTYH3,
SLC16A5, TANGO6, LIMD2, SGSH, SNORD55, ZNF581, GTF2H5, IWS1, PRDM10, ATF4, WDFY1, FAM241B, MEF2A, KDM1A, NIPSNAP2, CLTCL1, RIN1, MAPK3, TLCD1, ST3GAL4, KPNB1, CTHRC1, NFIC, GOLPH3, GNG5,
PTPN12, RHOT1, TLE6, ZMYM4, FOXK1, C14orf119, ZFTA, ZNF821, CAPN1, QSER1, GADD45GIP1, BRPF3, RSBN1L, P2RX4, GPR137, ZFP91, CCDC50, MECOM, ZNF341, NFATC2, NR4A1, BAIAP3, C22orf39, MAP3K10, TNFAIP3,
NOL3, ALYREF, CENPU, INTS14, LOC100272217, PCBD1, COL16A1, SYDE2, CCDC88A, NDUFAF6, ATG14, UBC, PHLDA2, N4BP2, ZNF526, RASSF3, MIR22HG, CCDC85B, INPPL1, NBPF1, MSH2, MIR212, SLX9, ERC1, NOXA1,
B3GNT3, IARS2, NCKIPSD, IRF2, ZFTRAF1, ST6GALNAC6, TPH2, PPAT, MTFP1, ACTR3, LSM14B, PSME2, HERPUD2, GCLC, PIK3R1, TBC1D12, LPXN, MIOS, SAMD1, TSPAN12, DYNC1LI1, AP1S1, RGL2, TGFB1, GAMT,
TRAPPC5, PRKACB, PRKD2, ZBTB25, ZNF664-FAM101A, ZNF664, TMPO, TMEM127, XXYLT1

Set: ZBTB7A_ENCODE
